# increased vacuolar histidine level

Organism: Schizosaccharomyces pombe
Source: PomBase single-locus phenotype annotations

A cell phenotype observed in the vegetative growth phase of the life cycle in which the amount of L-histidine measured in the vacuole is higher than normal.

Genes whose perturbation gives this phenotype (1):
- avt3 (vacuolar amino acid transmembrane transporter Avt3): avt3delta (deletion, Substance quantification) PMID:26083598

Identifier: FYPO:0004772
Synonyms: increased level of histidine in vacuole; increased vacuolar histidine level during vegetative growth; increased vacuolar L-histidine level
Parent terms: is a increased cellular histidine level; is a increased level of substance in vacuole
